# Liver-L2-NK CD56bright

Organism: Homo sapiens
Source: Enrichr library Azimuth 2023
Set type: marker genes of a cell type
Resource: https://azimuth.hubmapconsortium.org/

Genes (9):
- CCL3 (C-C motif chemokine ligand 3)
- CD160 (CD160 molecule)
- CD7 (CD7 molecule)
- CMC1 (C-X9-C motif containing 1)
- KLRB1 (killer cell lectin like receptor B1)
- MALAT1 (metastasis associated lung adenocarcinoma transcript 1)
- NKG7 (natural killer cell granule protein 7)
- TYROBP (transmembrane immune signaling adaptor TYROBP)
- XCL1 (X-C motif chemokine ligand 1)
